# Stxbp6

Organism: Mus musculus
Source: miEAA, miRTarBase mature

microRNAs (20):
mmu-miR-362-3p, mmu-miR-466p-3p, mmu-miR-466o-3p, mmu-miR-466c-3p, mmu-miR-466b-3p, mmu-miR-466d-3p, mmu-miR-466e-3p, mmu-miR-30e-5p, mmu-miR-1b-5p, mmu-miR-181a-5p, mmu-miR-466a-3p, mmu-miR-466m-3p, mmu-miR-466i-3p, mmu-miR-466n-3p, mmu-miR-466f-3p, mmu-miR-669f-3p, mmu-miR-467g, mmu-miR-297b-3p, mmu-miR-669m-3p, mmu-miR-329-3p
